GO term: mannitol dehydrogenase activity
Species: Saccharomyces cerevisiae S288C
Database: Gene Ontology annotations
Description: Catalysis of the reaction: D-mannitol + NAD+ = D-mannose + H+ + NADH.
Identifier: GO:0046029
Parent terms: is a oxidoreductase activity, acting on the CH-OH group of donors, NAD or NADP as acceptor; is a hexitol dehydrogenase activity
Aspect: molecular function
Evidence codes: IBA biological aspect of ancestor; IEA electronic annotation; IMP mutant phenotype

Genes annotated directly (2):
- DSF1 (mannitol dehydrogenase DSF1): enables, IMP PMID:26996892; IBA; IEA
- MAN2 (putative mannitol dehydrogenase): enables, IMP PMID:26996892; IBA; IEA
